Organism: Bos taurus
Source: Gene Ontology annotations
Aspect: molecular function
Evidence codes: IBA biological aspect of ancestor; IEA electronic annotation; ISS sequence or structural similarity

Genes annotated directly (2):
- CSAD: enables, IBA
- GADL1: enables, IEA; ISS

GO term: sulfinoalanine decarboxylase activity
Catalysis of the reaction: 3-sulfino-L-alanine = hypotaurine + CO2.
Identifier: GO:0004782
Synonyms: sulphinoalanine decarboxylase activity
Parent terms: is a carboxy-lyase activity
